# Basal cell, Undefined, Prostate Cancer

Organism: Homo sapiens
Source: CellMarker 2.0
Tissue: Undefined
Condition: Prostate Cancer

Marker genes (1):
- Gal-3: experiment (PMID 23907467)

Cell Ontology: CL:0000646
Papers: The significance of galectin-3 as a new basal cell marker in prostate cancer. Cell death & disease 2013 (PMID 23907467)
